Disease: Learning Disorders
Species: Homo sapiens
Database: DisGeNET, all sources
UMLS: C0023186
Class: Mental or Behavioral Dysfunction

Score 0.3 or more (29):
- ACHE (acetylcholinesterase (Yt blood group))
- APOD (apolipoprotein D)
- APP (amyloid beta precursor protein)
- BCL2 (BCL2 apoptosis regulator)
- GRIA1 (glutamate ionotropic receptor AMPA type subunit 1)
- HMOX1 (heme oxygenase 1)
- HTR1A (5-hydroxytryptamine receptor 1A)
- HTR7 (5-hydroxytryptamine receptor 7)
- IL1B (interleukin 1 beta)
- IL1RN (interleukin 1 receptor antagonist)
- MAPT (microtubule associated protein tau)
- MECP2 (methyl-CpG binding protein 2)
- NF1 (neurofibromin 1)
- PRKN (parkin RBR E3 ubiquitin protein ligase)
- PDE1B (phosphodiesterase 1B)
- PNOC (prepronociceptin)
- POR (cytochrome p450 oxidoreductase)
- PSEN1 (presenilin 1)
- SYP (synaptophysin)
- TH (tyrosine hydroxylase)
- TLR4 (toll like receptor 4)
- TRH (thyrotropin releasing hormone)
- VEGFA (vascular endothelial growth factor A)
- KL (klotho)
- SIGMAR1 (sigma receptor chaperone 1)
- MICU1 (mitochondrial calcium uptake 1)
- SLC17A7 (solute carrier family 17 member 7)
- SLC17A6 (solute carrier family 17 member 6)
- CAMKMT (calmodulin-lysine N-methyltransferase)

Score 0.1 to 0.3 (1):
ELAVL4

Score below 0.1, mostly text-mined (16):
OSR1, ADM, ARSD, CAT, ELK3, GRIN2B, GSC2, GTS, MBP, PAEP, EPM2A, IMPACT, SLC12A5, KIAA0319L, EBPL, DYX8
